# resistance to chemicals: increased (antimycin A)

Organism: Saccharomyces cerevisiae S288C
Source: Saccharomyces Genome Database phenotype annotations

Genes whose perturbation gives this phenotype (17):
- HPC2 (Hpc2p): null, homozygous diploid, competitive growth PMID:16738548
- COB (cytochrome b): reduction of function, classical genetics PMID:28960782
- MMS1 (Mms1p): null, homozygous diploid, competitive growth PMID:16738548
- PDR1 (drug-responsive transcription factor PDR1): reduction of function, classical genetics PMID:41105141
- YIL092W (uncharacterized protein): null, homozygous diploid, competitive growth PMID:16738548
- RAD10 (DNA repair protein RAD10): null, homozygous diploid, competitive growth PMID:16738548
- RTT101 (cullin RTT101): null, homozygous diploid, competitive growth PMID:16738548
- EAF1 (Eaf1p): null, classical genetics, YP glycerol, decreased hypersensitivity to antimycin A, an ETC complex III inhibitor, when grown on media contain PMID:33253187
- REX3 (RNA exonuclease): null, homozygous diploid, competitive growth PMID:16738548
- COX18 (membrane insertase COX18): null, homozygous diploid, competitive growth PMID:16738548
- YFL013W-A: null, homozygous diploid, competitive growth PMID:16738548
- RQC1 (Rqc1p): null, homozygous diploid, competitive growth PMID:16738548
- SER1 (O-phospho-L-serine:2-oxoglutarate transaminase): null, homozygous diploid, competitive growth PMID:16738548
- CHL1 (DNA helicase): null, homozygous diploid, competitive growth PMID:16738548
- RAD55 (putative DNA-dependent ATPase RAD55): null, homozygous diploid, competitive growth PMID:16738548
- COQ6 (putative N,N-dimethylaniline monooxygenase COQ6): null, homozygous diploid, competitive growth PMID:16738548
- YGR122W (uncharacterized protein): null, homozygous diploid, competitive growth PMID:16738548

Parent terms: is a resistance to chemicals: increased
